Organism: Homo sapiens
Source: Gene Ontology annotations
Aspect: biological process
Evidence codes: IBA biological aspect of ancestor; IDA direct assay; IEA electronic annotation; IMP mutant phenotype; ISS sequence or structural similarity

Genes annotated directly (14):
- DSP (desmoplakin): acts upstream of or within, IMP PMID:27892606 | involved in, IMP PMID:26604139
- DSC3 (desmocollin 3): involved in, IEA
- PLEKHA7 (pleckstrin homology domain containing A7): involved in, IMP PMID:19041755; IBA
- DSC2 (desmocollin 2): involved in, IMP PMID:33596089; IEA
- PKP3 (plakophilin 3): involved in, ISS; IEA
- POPDC3 (popeye domain cAMP effector 3): involved in, IBA
- ITGB5 (integrin subunit beta 5): involved in, IMP (part of mammary gland epithelial cell) PMID:24036928
- KIFC3 (kinesin family member C3): involved in, IMP PMID:19041755
- DSG1 (desmoglein 1): involved in, IMP PMID:24220297
- POPDC2 (popeye domain cAMP effector 2): involved in, IBA
- VCL (vinculin): involved in, IMP PMID:20086044
- SERPINB8 (serpin family B member 8): involved in, IMP PMID:27476651
- CAMSAP3 (calmodulin regulated spectrin associated protein family member 3): involved in, IMP PMID:19041755
- POPDC1 (popeye domain cAMP effector 1): involved in, IDA PMID:16188940; IBA

Further genes annotated to more specific terms (6):
- CCN3 (cellular communication network factor 3)
- THBS2 (thrombospondin 2)
- KIT (KIT proto-oncogene, receptor tyrosine kinase)
- JUP (junction plakoglobin)
- THBS4 (thrombospondin 4)
- THBS1 (thrombospondin 1)

GO term: epithelial cell-cell adhesion
The attachment of an epithelial cell to another epithelial cell via adhesion molecules.
Identifier: GO:0090136
Parent terms: is a cell-cell adhesion
Child terms with annotated genes: endothelial cell-cell adhesion (5); melanocyte adhesion (1)
